Organism: Macaca mulatta
Source: Gene Ontology annotations
Aspect: biological process
Evidence codes: IEA electronic annotation

Genes annotated directly (1):
- DCUN1D3: involved in, IEA

GO term: negative regulation of protein neddylation
Any process that stops, prevents or reduces the frequency, rate or extent of protein neddylation.
Identifier: GO:2000435
Synonyms: negative regulation of RUB1-protein conjugation
Parent terms: is a negative regulation of protein modification by small protein conjugation or removal; is a regulation of protein neddylation
Regulates: negatively regulates protein neddylation
